Organism: Homo sapiens
Source: Harmonizome dataset GO Biological Process Annotations 2023
Set type: biological process
Association: gene-biological process associations from curated gene annotations
Measurement: association by literature curation

Genes (15):
- TFAP2B (transcription factor AP-2 beta)
- TGFBR2 (transforming growth factor beta receptor 2)
- PDGFRB (platelet derived growth factor receptor beta)
- TBX2 (T-box transcription factor 2)
- TBX1 (T-box transcription factor 1)
- ROBO2 (roundabout guidance receptor 2)
- JAG1 (jagged canonical Notch ligand 1)
- APLNR (apelin receptor)
- ROBO1 (roundabout guidance receptor 1)
- HECTD1 (HECT domain E3 ubiquitin protein ligase 1)
- ADAMTS9 (ADAM metallopeptidase with thrombospondin type 1 motif 9)
- PKD2 (polycystin 2, transient receptor potential cation channel)
- PDE2A (phosphodiesterase 2A)
- EFEMP2 (EGF-like fibulin extracellular matrix protein 2)
- LRP1 (LDL receptor related protein 1)

Gene list: aorta development
The progression of the aorta over time, from its initial formation to the mature structure. An aorta is an artery that carries blood from the heart to other parts of the body. (Gene Ontology, GO_0035904)
Link: http://amigo.geneontology.org/amigo/term/GO_0035904
